Organism: Danio rerio
Source: ZFIN single-gene phenotypes, by affected structure or process
Aspect: zebrafish anatomy

Genes whose perturbation gives this phenotype (3):
- p4htmb (prolyl 4-hydroxylase, transmembrane b): (dilated) WT + MO1-p4htmb ZDB-PUB-101027-9; (dilated) WT + MO3-p4htmb ZDB-PUB-101027-9
- podxl (podocalyxin-like): (cystic) AB + MO1-podxl ZDB-PUB-140101-5
- tbc1d8b (TBC1 domain family member 8B): (increased size) tbc1d8b<sa999/sa999> ZDB-PUB-190122-3

Further genes annotated to more specific terms (3):
pip5k1ab pip5k1ca pip5k1aa

Phenotype: pronephric glomerular capsule
Portion of tissue that encapsulates the glomerulus of the pronephros.
Identifier: ZFA:0005310
Synonyms: Bowman's capsule 
Parent terms: is a anatomical entity; is a portion of tissue; part of pronephros
Child terms with annotated genes: pronephric glomerular capsule epithelium (3)
